Organism: Homo sapiens
Source: miEAA, miRTarBase mature

microRNAs (2):
- hsa-miR-328-3p
- hsa-miR-26b-5p

microRNA set: NDUFA1
